# lipid pneumonia

Organism: Homo sapiens
Source: Harmonizome dataset DISEASES Text-mining Gene-Disease Association Evidence Scores
Set type: disease
Association: gene-disease associations from automated text-mining of biomedical literature
Measurement: association by text-mining

An aspiration pneumonitis resulting from the aspiration of lipids. It is the result of a foreign body-type reaction to the presence of lipid material within the lung parenchyma. It is caused by inhalation of nasal drops with oil base or cosmetic oil and aspiration of mineral oil when used as a laxative agent. (Human Disease Ontology, DOID_3241)

Genes (10):
- LY75 (lymphocyte antigen 75)
- FOLH1 (folate hydrolase 1)
- FLNC (filamin C)
- ITGA2 (integrin subunit alpha 2)
- MUC1 (mucin 1, cell surface associated)
- FLT1 (fms related receptor tyrosine kinase 1)
- TSPO (translocator protein)
- GOT1 (glutamic-oxaloacetic transaminase 1)
- GOT2 (glutamic-oxaloacetic transaminase 2)
- ALB (albumin)
